Organism: Mus musculus
Source: miEAA, GO Annotations indirect mature

microRNAs (7):
- mmu-miR-149-5p
- mmu-miR-1896
- mmu-miR-3064-5p
- mmu-miR-3085-3p
- mmu-miR-3110-5p
- mmu-miR-5125
- mmu-miR-653-5p

microRNA set: (S)-2-(5-amino-1-(5-phospho-D-ribosyl)imidazole-4-carboxamido) succinate lyase (fumarate-forming) activity (GO:0070626)
